Organism: Homo sapiens
Source: Enrichr library DisGeNET
Set type: genes associated with a disease
Resource: https://www.disgenet.org

Genes (18):
AICDA, AQP1, CD44, CDA, CDAN1, CDIN1, GANC, GATA1, HFE, KIF23, KLF1, LPIN2, MAN2A1, RMRP, RN7SL263P, RPS19, SEC23B, TSPYL2

Set: Congenital dyserythropoietic anemia
